GO term: regulation of chondrocyte development
Species: Danio rerio
Database: Gene Ontology annotations
Description: Any process that modulates the rate, frequency, or extent of the process whose specific outcome is the progression of a chondrocyte over time, from its commitment to its mature state. Chondrocyte development does not include the steps involved in committing a chondroblast to a chondrocyte fate.
Identifier: GO:0061181
Parent terms: is a regulation of chondrocyte differentiation; is a regulation of cell development
Regulates: regulates chondrocyte development
Child terms with annotated genes: negative regulation of chondrocyte development (1); regulation of chondrocyte hypertrophy (1)
Aspect: biological process
Evidence codes: IEA electronic annotation; IMP mutant phenotype

Genes annotated directly (3):
- atg13 (ATG13 autophagy related 13 homolog (S. cerevisiae)): acts upstream of or within, IMP PMID:34708458
- mmachc (metabolism of cobalamin associated C): acts upstream of or within, IMP PMID:37167860
- rflnb (refilin B): involved in, IEA

Further genes annotated to more specific terms (1):
ewsr1a
